Organism: Homo sapiens
Source: Enrichr library lncHUB lncRNA Co-Expression
Set type: genes whose expression correlates most with the named gene across public RNA-seq samples
Resource: https://amp.pharm.mssm.edu/lnchub/

Genes (100):
- IL27 (interleukin 27)
- AMBP (alpha-1-microglobulin/bikunin precursor)
- KNG1 (kininogen 1)
- ITIH1 (inter-alpha-trypsin inhibitor heavy chain 1)
- C8B (complement C8 beta chain)
- ABCG5 (ATP binding cassette subfamily G member 5)
- F2 (coagulation factor II, thrombin)
- GOLT1A (golgi transport 1A)
- C8G (complement C8 gamma chain)
- F7 (coagulation factor VII)
- RBP4 (retinol binding protein 4)
- NR1I3 (nuclear receptor subfamily 1 group I member 3)
- SERPIND1 (serpin family D member 1)
- PLG (plasminogen)
- PLA2G12B (phospholipase A2 group XIIB)
- APOH (apolipoprotein H)
- CFHR1 (complement factor H related 1)
- ITIH4 (inter-alpha-trypsin inhibitor heavy chain 4)
- HPX (hemopexin)
- SERPINA4 (serpin family A member 4)
- THPO (thrombopoietin)
- ABCC2 (ATP binding cassette subfamily C member 2)
- AGXT (alanine--glyoxylate aminotransferase)
- SMLR1 (small leucine rich protein 1)
- EPHX1 (epoxide hydrolase 1)
- VTN (vitronectin)
- HAO1 (hydroxyacid oxidase 1)
- ALB (albumin)
- A1CF (APOBEC1 complementation factor)
- ABCG8 (ATP binding cassette subfamily G member 8)
- APCS (amyloid P component, serum)
- SLC2A2 (solute carrier family 2 member 2)
- SARDH (sarcosine dehydrogenase)
- SLCO1B1 (solute carrier organic anion transporter family member 1B1)
- APOB (apolipoprotein B)
- SLC30A10 (solute carrier family 30 member 10)
- ABCB4 (ATP binding cassette subfamily B member 4)
- TTC39C (tetratricopeptide repeat domain 39C)
- ARG1 (arginase 1)
- UPB1 (beta-ureidopropionase 1)
- PAQR9 (progestin and adipoQ receptor family member 9)
- FGA (fibrinogen alpha chain)
- SERPINC1 (serpin family C member 1)
- AKR1C4 (aldo-keto reductase family 1 member C4)
- F13B (coagulation factor XIII B chain)
- MLXIPL (MLX interacting protein like)
- ASGR1 (asialoglycoprotein receptor 1)
- APOC2 (apolipoprotein C2)
- APOC3 (apolipoprotein C3)
- C5 (complement C5)
- RGN (regucalcin)
- OSGIN1 (oxidative stress induced growth inhibitor 1)
- ABCC6 (ATP binding cassette subfamily C member 6)
- APOC4-APOC2 (APOC4-APOC2 readthrough (NMD candidate))
- SERPINF2 (serpin family F member 2)
- SLC38A4 (solute carrier family 38 member 4)
- TF (transferrin)
- FGB (fibrinogen beta chain)
- ANGPTL3 (angiopoietin like 3)
- CYP8B1 (cytochrome P450 family 8 subfamily B member 1)
- GLYCTK (glycerate kinase)
- PFKFB1 (6-phosphofructo-2-kinase/fructose-2,6-biphosphatase 1)
- PON3 (paraoxonase 3)
- APOC4 (apolipoprotein C4)
- CCL16 (C-C motif chemokine ligand 16)
- SERPINA10 (serpin family A member 10)
- PON1 (paraoxonase 1)
- A1BG (alpha-1-B glycoprotein)
- F12 (coagulation factor XII)
- ABCB11 (ATP binding cassette subfamily B member 11)
- CPN2 (carboxypeptidase N subunit 2)
- AGMO (alkylglycerol monooxygenase)
- CFHR2 (complement factor H related 2)
- ANG (angiogenin)
- UGT2B10 (UDP glucuronosyltransferase family 2 member B10)
- PROC (protein C, inactivator of coagulation factors Va and VIIIa)
- MAT1A (methionine adenosyltransferase 1A)
- FH (fumarate hydratase)
- SLC38A3 (solute carrier family 38 member 3)
- HSD17B6 (hydroxysteroid 17-beta dehydrogenase 6)
- SLC25A13 (solute carrier family 25 member 13)
- PIPOX (pipecolic acid and sarcosine oxidase)
- C8A (complement C8 alpha chain)
- ITIH3 (inter-alpha-trypsin inhibitor heavy chain 3)
- SLC27A5 (solute carrier family 27 member 5)
- MST1 (macrophage stimulating 1)
- C2 (complement C2)
- ASGR2 (asialoglycoprotein receptor 2)
- INHBC (inhibin subunit beta C)
- HGD (homogentisate 1,2-dioxygenase)
- CPB2 (carboxypeptidase B2)
- C4BPB (complement component 4 binding protein beta)
- HJV (hemojuvelin BMP co-receptor)
- F11 (coagulation factor XI)
- CLDN14 (claudin 14)
- APOA5 (apolipoprotein A5)
- FMO5 (flavin containing dimethylaniline monoxygenase 5)
- TFR2 (transferrin receptor 2)
- SLC22A25 (solute carrier family 22 member 25)
- MASP2 (MBL associated serine protease 2)

Set: LINC01270
